GO term: molybdopterin adenylyltransferase activity
Species: Xenopus tropicalis
Database: Gene Ontology annotations
Description: Catalysis of the reaction ATP + molybdopterin = diphosphate + adenylyl-molybdopterin.
Identifier: GO:0061598
Parent terms: is a adenylyltransferase activity
Aspect: molecular function
Evidence codes: IEA electronic annotation

Genes annotated directly (1):
- gphn (gephyrin): enables, IEA
